# Chondrocytes, Blood

Organism: Mus musculus
Source: singleCellBase
Tissue: Blood

Markers, PMID 31130381 (2):
Acan Col2a1

Markers, PMID 31871321 (2):
- Acan (aggrecan)
- Sox9 (SRY (sex determining region Y)-box 9)

Markers, PMID 32286228 (3):
Anln lhh Sfrp5

Papers: A Cellular Taxonomy of the Bone Marrow Stroma in Homeostasis and Leukemia | Combined single-cell and spatial transcriptomics reveal the molecular, cellular and spatial bone marrow niche organization | Single cell transcriptomics identifies a unique adipose lineage cell population that regulates bone marrow environment
